LINC01876
Homo sapiens, Enrichr library lncHUB lncRNA Co-Expression

Set type: genes whose expression correlates most with the named gene across public RNA-seq samples
Resource: https://amp.pharm.mssm.edu/lnchub/

Genes (100):
- ADAM20 (ADAM metallopeptidase domain 20)
- AFG2A (AAA ATPase AFG2A)
- ALMS1 (ALMS1 centrosome and basal body associated protein)
- ANKAR (ankyrin and armadillo repeat containing)
- ANKRD30A (ankyrin repeat domain 30A)
- ANKRD36 (ankyrin repeat domain 36)
- ANKRD36B (ankyrin repeat domain 36B)
- ANKRD36C (ankyrin repeat domain 36C)
- ANKRD61 (ankyrin repeat domain 61)
- ARL13A (ARF like GTPase 13A)
- ATAD2B (ATPase family AAA domain containing 2B)
- BIRC6 (baculoviral IAP repeat containing 6)
- BRAF (B-Raf proto-oncogene, serine/threonine kinase)
- BRWD1 (bromodomain and WD repeat domain containing 1)
- C20orf144 (chromosome 20 open reading frame 144)
- CCDC7 (coiled-coil domain containing 7)
- CCNT2 (cyclin T2)
- CCSER1 (coiled-coil serine rich protein 1)
- CD200R1L (CD200 receptor 1 like)
- CHD2 (chromodomain helicase DNA binding protein 2)
- DGKH (diacylglycerol kinase eta)
- DIP2C-AS1 (DIP2C antisense RNA 1)
- DNAH14 (dynein axonemal heavy chain 14)
- FSIP2 (fibrous sheath interacting protein 2)
- GCNT7 (glucosaminyl (N-acetyl) transferase family member 7)
- GDAP2 (ganglioside induced differentiation associated protein 2)
- GPR52 (G protein-coupled receptor 52)
- HAPSTR1 (HUWE1 associated protein modifying stress responses)
- INO80D (INO80 complex subunit D)
- INTS6 (integrator complex subunit 6)
- INTU (inturned planar cell polarity protein)
- KRABD5 (KRAB domain containing 5)
- LCOR (ligand dependent nuclear receptor corepressor)
- MAP3K2 (mitogen-activated protein kinase kinase kinase 2)
- MBD5 (methyl-CpG binding domain protein 5)
- MYSM1 (Myb like, SWIRM and MPN domains 1)
- NEBL (nebulette)
- NHLRC2 (NHL repeat containing 2)
- NOTCH2NLA (notch 2 N-terminal like A)
- OCLM
- OR13G1 (olfactory receptor family 13 subfamily G member 1)
- OR13H1 (olfactory receptor family 13 subfamily H member 1)
- OR1L6 (olfactory receptor family 1 subfamily L member 6)
- OR2D2 (olfactory receptor family 2 subfamily D member 2)
- PATJ (PATJ crumbs cell polarity complex component)
- PBOV1 (prostate and breast cancer overexpressed 1)
- PHC3 (polyhomeotic homolog 3)
- POU5F2 (POU domain class 5, transcription factor 2)
- PRSS48 (serine protease 48)
- PTBP3 (polypyrimidine tract binding protein 3)
- PUS7L (pseudouridine synthase 7 like)
- RBM12B (RNA binding motif protein 12B)
- RBM41 (RNA binding motif protein 41)
- RC3H1 (ring finger and CCCH-type domains 1)
- RGPD5 (RANBP2 like and GRIP domain containing 5)
- RGPD6 (RANBP2 like and GRIP domain containing 6)
- RGPD8 (RANBP2 like and GRIP domain containing 8)
- SHPRH (SNF2 histone linker PHD RING helicase)
- SKIL (SKI like proto-oncogene)
- SLC9C1 (solute carrier family 9 member C1)
- SMG1 (SMG1 nonsense mediated mRNA decay associated PI3K related kinase)
- SPATA12 (spermatogenesis associated 12)
- SPDYE1 (speedy/RINGO cell cycle regulator family member E1)
- SPDYE16 (speedy/RINGO cell cycle regulator family member E16)
- SPDYE5 (speedy/RINGO cell cycle regulator family member E5)
- SPICE1 (spindle and centriole associated protein 1)
- TAS2R13 (taste 2 receptor member 13)
- TAS2R19 (taste 2 receptor member 19)
- TAS2R20 (taste 2 receptor member 20)
- TAS2R3 (taste 2 receptor member 3)
- TAS2R30 (taste 2 receptor member 30)
- TAS2R31 (taste 2 receptor member 31)
- TAS2R4 (taste 2 receptor member 4)
- TAS2R50 (taste 2 receptor member 50)
- TVP23C (trans-golgi network vesicle protein 23 homolog C)
- TYW5 (tRNA-yW synthesizing protein 5)
- UBN2 (ubinuclein 2)
- USF3 (upstream transcription factor family member 3)
- USP45 (ubiquitin specific peptidase 45)
- VMP1 (vacuole membrane protein 1)
- VPS13B (vacuolar protein sorting 13 homolog B)
- WDR74 (WD repeat domain 74)
- ZBED6 (zinc finger BED-type containing 6)
- ZBTB37 (zinc finger and BTB domain containing 37)
- ZNF124 (zinc finger protein 124)
- ZNF283 (zinc finger protein 283)
- ZNF417 (zinc finger protein 417)
- ZNF460 (zinc finger protein 460)
- ZNF484 (zinc finger protein 484)
- ZNF507 (zinc finger protein 507)
- ZNF518A (zinc finger protein 518A)
- ZNF587B (zinc finger protein 587B)
- ZNF678 (zinc finger protein 678)
- ZNF717 (zinc finger protein 717)
- ZNF782 (zinc finger protein 782)
- ZNF805 (zinc finger protein 805)
- ZNF814 (zinc finger protein 814)
- ZNF841 (zinc finger protein 841)
- ZNF891 (zinc finger protein 891)
- ZNF91 (zinc finger protein 91)
